PCK1 (Saccharomyces cerevisiae): relations recorded in curated interaction databases

PCK1 interacts with SSA1 (IntAct) [PMID 19536198]; TPM1 (BioGRID) [PMID 18982060].